Organism: Homo sapiens
Source: Enrichr library Rummagene signatures
Set type: gene sets mined from supplementary tables of open-access papers
Resource: https://rummagene.com/

Labelled down (38):
- RTN3 (reticulon 3)
- COL1A2 (collagen type I alpha 2 chain)
- RPS25 (ribosomal protein S25)
- MAPT (microtubule associated protein tau)
- CMPK1 (cytidine/uridine monophosphate kinase 1)
- CYCS (cytochrome c, somatic)
- LAMP1 (lysosome associated membrane protein 1)
- PAN3 (poly(A) specific ribonuclease subunit PAN3)
- PNP (purine nucleoside phosphorylase)
- SYT1 (synaptotagmin 1)
- TAMALIN (trafficking regulator and scaffold protein tamalin)
- A2M (alpha-2-macroglobulin)
- CC2D1A (coiled-coil and C2 domain containing 1A)
- SOD2 (superoxide dismutase 2)
- SNAP25 (synaptosome associated protein 25)
- NQO2 (N-ribosyldihydronicotinamide:quinone dehydrogenase 2)
- VAMP2 (vesicle associated membrane protein 2)
- POLE2 (DNA polymerase epsilon 2, accessory subunit)
- ENPP6 (ectonucleotide pyrophosphatase/phosphodiesterase 6)
- MYADM (myeloid associated differentiation marker)
- FXYD6P3 (FXYD domain containing ion transport regulator 6 pseudogene 3)
- BIN1 (bridging integrator 1)
- UBB (ubiquitin B)
- RPS27A (ribosomal protein S27a)
- VAMP1 (vesicle associated membrane protein 1)
- CLIP2 (CAP-Gly domain containing linker protein 2)
- PSIP1 (PC4 and SRSF1 interacting protein 1)
- CLTB (clathrin light chain B)
- UBA52 (ubiquitin A-52 residue ribosomal protein fusion product 1)
- FXYD6 (FXYD domain containing ion transport regulator 6)
- UBC (ubiquitin C)
- PRDX4 (peroxiredoxin 4)
- EFHD2 (EF-hand domain family member D2)
- MAP4 (microtubule associated protein 4)
- TPM1 (tropomyosin 1)
- MARCKS (myristoylated alanine rich protein kinase C substrate)
- APLP1 (amyloid beta precursor like protein 1)
- MARCKSL1 (MARCKS like 1)

Gene set: PMC4149353-pone.0102909.s009.xlsx-Cortex PD DOWN-Symbol
Study: PMC4149353
